Organism: Homo sapiens
Source: Harmonizome dataset DisGeNET Gene-Disease Associations
Set type: disease
Association: gene-disease associations curated from genetic association studies
Measurement: genetic association by data aggregation from genome-wide association and other genetic association studies

Genes (86):
ABCC2, ABCG8, ACAD8, AKT1, ALDOA, ALPK1, ANXA1, APOB, APOE, APRT, ARL4C, ASPH, BRAF, CD274, CD44, CDKN2A, CEACAM5, CLDN18, CP, CRYZ, CXCR2, CYP1A1, DEPP1, DLAT, EGFR,
ENPP1, ENPP3, ERBB2, ERBIN, ESR1, ESR2, ETS1, F2RL1, GEM, GOPC, HMOX1, HSP90AA1, IDH2, IGF1, IGF1R, IL2, IL6, ISL1, KIR3DL1, KLHL1, KRAS, LAT, LDLR, MAGEA1, MAGEA3,
MAGED4, MAGED4B, MFAP1, MGAT5, MSLN, MUC1, NOTCH1, NQO1, NR1I2, PIK3CA, PIK3CB, PIK3CD, PIK3CG, PLAT, POSTN, PRIMA1, PTGS2, PTPN3, RARG, RBPJ, ROS1, SCTR, SERPINA1, SLC52A1, SLC7A5,
SMAD4, SST, SSTR2, ST14, SULT1A1, SYCE1L, TAS1R3, TMPO, TP53, TRIP10, XRCC1

Gene list: Bile Duct Carcinoma
A bile duct cancer that has_material_basis_in abnormally proliferating cells derives_from epithelial cells. (Human Disease Ontology, DOID_4897)
Link: https://www.disgenet.org/browser/0/1/0/C0740277
